Organism: Homo sapiens
Source: TFLink, small- and large-scale evidence

Targets (527):
CDCA7, RTN4R, GFM2, EGFR, FLT3, ENTREP2, BNC1, SSBP1, KCNN3, STARD10, ELN, AGAP3, ETS1, SPA17, HOXA1, GRIN2A, KCNT1, DUSP5, CDCA2, VGF, RIPOR3, DLG3, COL13A1, ENAM, LMNA,
TBC1D1, NEDD4, MN1, ALDOA, NOS3, RCOR2, TAFA5, ZNF337, GRIN1, CLASP1, ACAP3, ZNF609, PADI1, DMAP1, IL6, HIVEP2, LTAP1, NGEF, SLC2A4RG, SRCIN1, LHX4, THRB, OSMR, TMEM248, MYOM3,
KDM3B, MMP15, RARS1, HRCT1, JAG1, APBA2, FBXL8, FRMD1, FOXB2, MYC, CHEK2, EHD1, TRIB2, BMP1, C1QL4, SUCLG1, IQCN, ENC1, SLIT2, NGF, ALG10, NSL1, PIWIL2, SSC5D, STAU2,
BPIFB4, SPRED3, ZNF395, SPRED2, ADCY5, ENTPD8, SMG6, COL23A1, SEC13, HMG20A, TP73, ALDH1A2, WDR62, NFATC1, CPLX1, RHOD, ELMOD1, VAX2, OR51F2, PNRC1, COL16A1, HOXA7, THPO, PLAAT5, GRHL3,
ST8SIA1, CNGA1, ARL14EPL, RAB11FIP5, RHOT1, PPP2R3B, CACNA1D, HHIP, ZNF175, GPNMB, AFAP1, ACTG1, ZBTB16, CTNNA1, ABTB3, LHX6, SHANK2, SH2D5, SRPK3, TBPL1, MCF2L, CTBP2, PDLIM2, COL9A2, HPN,
WNT3A, ASIC4, NOTUM, BAIAP3, EXOC3L4, KIAA1210, PRPH, PLOD2, HES5, HNMT, PRKAB2, IRS1, USP3, FAM131C, TRNP1, GAS7, RRP15, TNNT1, NUMA1, SALL4, ZNF521, RAB7B, ARL8B, GLI2, FBXO27,
ENTREP1, UBASH3B, ANKAR, TBL1X, MYEOV, TRAF4, AQP7, ELAVL2, NDUFS7, SYNE2, RRAGD, CDK12, TRIM47, CAMK2B, CCAR2, SMIM36, GRB10, NET1, CLIP1, PTPRH, ALKBH2, COLEC10, TCF7, HOXC6, AGFG1,
IKBKG, PTCH1, NPIPB8, HECW2, NIPAL1, ID2, KRT5, PRICKLE2, BAHCC1, CILK1, S100A2, NIBAN1, NIM1K, LAT2, BAZ2A, CD24, SEC62, TLCD3B, MOV10L1, TIMP1, BCL2, DGKG, C1RL, CALM2, FSCN1,
TNNI2, CLEC11A, PEX3, NDUFS2, FHL1, TXNRD2, HMX3, GJA3, HOXB5, GREM1, COG2, NRARP, TTC6, NUDT9, SLC26A4, CXCL12, ZBTB10, KIF12, SPTB, LRRC15, FAT3, CRACR2B, METTL25, BMX, FANK1,
LPIN1, CUEDC1, PRKCSH, ADAMTS6, THADA, AFDN, COL7A1, TCP11, LMO1, VPS36, CCDC88B, MX2, CELSR1, GBA1, HOXC9, NKX1-1, SF3A3, AHCY, E2F6, ATP8B3, INHBA, CPA4, DACT3, NNMT, COL21A1,
NREP, WNT5A, DENR, SH3TC1, CHRD, PLEC, CYB561, TBR1, USHBP1, RHOBTB3, ZBTB17, PRCD, ETV4, ADAT2, ZNF775, ATP2B3, FZD1, PALD1, LARGE2, VENTX, MFAP2, TATDN3, LSP1, ANKRD40, ZMIZ1,
CCDC187, FOXP2, ASB2, RCAN1, RFFL, CNTFR, PPP2CB, SGK3, KCNH1, CCDC59, DMTN, TMEM240, GRK5, INTS12, SLC12A9, RAB13, KRTAP2-4, PROKR1, BCOR, MBOAT7, WNT10B, GNG4, SHH, WDR38, ATP6V0D2,
NIBAN2, CDC42EP3, EFHD1, INHBE, AP5B1, FAM120B, PTPN14, CCDC152, PDZK1, PWWP2B, GNB2, POU2F3, HDAC10, PSMD3, GSE1, TENT4A, ARHGAP20, FLT3LG, TGFBI, ADAMTSL2, MRPL39, ADAMTS1, DAB2IP, ATP11C, MDM4,
SUPV3L1, RARA, ANXA11, STAT1, PAK3, EML1, MYO1A, SMAD7, IL11, SYCE3, AMPD3, PLXNB2, AGRN, GSN, PAXBP1, SDCBP2, STXBP1, TPD52, NSA2, KRR1, PBX1, LRRC20, PLEKHG4B, SLC12A8, SMAGP,
BRINP2, NDST1, KEAP1, TLX2, LRATD1, NPTX1, CCDC140, ADSS1, NF1, ROR2, IRF4, PAX6, SETD6, CASP7, AQP5, CCND2, LRIG3, ATXN2L, ELAVL3, TFDP2, CALM3, POLR2B, CLEC16A, HTR5A, NEFM,
SLC22A5, CRLF1, GATA2, CHRM1, FGFR1, CNNM2, IGF2, MYO18B, DDX47, HPCAL4, PADI4, PPCDC, NSG1, VWA7, SSBP4, ABHD12, MRPL1, NT5DC3, LFNG, P4HTM, UBL4A, SLC45A4, TRAJ52, PLXNC1, FLNC,
NOXA1, CABP1, HMX1, EPHA10, NSG2, UBE2E2, NFKBIA, PAFAH2, TMTC2, PRKCE, TRBV30, ATP2B2, SEMA6A, MAML3, MTF2, GSTCD, EPPK1, TBC1D19, ADAP2, RPS7, GFAP, ZC3H12A, FGF1, AHNAK, AP4E1,
GPSM1, MOGAT3, FRMD4B, ABCC12, ERG, BCORL1, CHCHD4, PDE5A, ATF3, DTX1, CERCAM, CASKIN2, SKOR1, TYK2, TEFM, PKD1L2, HIVEP3, LIG1, CFAP74, RYR3, CLEC2D, ILDR2, SACK1F, EPHB6, COL9A3,
TRAPPC3, ARHGEF16, F2RL1, CALM1, RUNDC3A, FA2H, STXBP6, BCR, ZNF3, LIMCH1, MID1IP1, KRTAP2-3, NRXN2, FOXA1, S100A14, ZCCHC4, MYOF, KCNH2, FOXE1, FCSK, ARHGEF1, HES6, CYP26B1, SIAE, MTBP,
WSB2, FGF9, MAP2, KLHL4, TBL3, CFDP1, FRA10AC1, CITED1, RNF166, PDHX, MRPL13, TEX48, POLD4, MYO5B, PTPRM, STAB1, LHFPL5, EXD3, RUNX1, KANSL3, CNTNAP2, GFI1B, PHOSPHO1, CYP26A1, PDCD1,
MEF2C, SLC25A51, DNAJC11, CTSB, CCDC88C, NTRK3, FGFR3, TNS3, SRRM3, SBSPON, NUAK1, YAP1, BEGAIN, CDK5RAP3, HGFAC, LTBP4, LGI2, CCDC159, ZNF827, RAP1GAP, HEMK1, TRAJ7, SMARCD3, BNIP1, MRPL3,
OSGIN1, TFPI2

Transcription factor: IGLV5-37 (immunoglobulin lambda variable 5-37)
